Organism: Homo sapiens
Source: Probes & Drugs

Targets (7):
- KMT2A (lysine methyltransferase 2A): biochemical pActivity 5.5
- HTT (huntingtin): biochemical pActivity 5.25
- CYP2C9 (cytochrome P450 family 2 subfamily C member 9): biochemical pActivity 4.65
- MEN1 (menin 1): biochemical pActivity 5.5
- L3MBTL1 (L3MBTL histone methyl-lysine binding protein 1): biochemical pActivity 6.1
- CYP2C19 (cytochrome P450 family 2 subfamily C member 19): biochemical pActivity 5.05
- FFP: biochemical pActivity 4.05

Compound: PD228914
